Organism: Gallus gallus
Source: Gene Ontology annotations
Aspect: biological process
Evidence codes: IBA biological aspect of ancestor

Genes annotated directly (3):
- GTF3C2 (general transcription factor IIIC subunit 2): involved in, IBA
- GTF3C5 (general transcription factor IIIC subunit 5): involved in, IBA
- GTF3C1 (general transcription factor IIIC subunit 1): involved in, IBA

GO term: 5S class rRNA transcription by RNA polymerase III
The synthesis of 5S ribosomal RNA (rRNA), or an equivalent rRNA, from a DNA template by RNA polymerase III (Pol III), originating at a type 1 RNA polymerase III promoter.
Identifier: GO:0042791
Synonyms: 5S rRNA transcription
Parent terms: is a transcription by RNA polymerase III; is a rRNA transcription
